miR-150-5p (seed CUCCCAA)
Homo sapiens, TargetScanHuman 8.0

Members: hsa-miR-150-5p UCUCCCAACCCUUGUACCAGUG

Method: default predictions from seed matches in 3' UTRs; a lower score predicts stronger repression

Cumulative weighted context++ score -0.4 or lower (11):
- ADIPOR2 (adiponectin receptor 2)
- CMTM6 (CKLF like MARVEL transmembrane domain containing 6)
- DCAF6 (DDB1 and CUL4 associated factor 6)
- ELOVL3 (ELOVL fatty acid elongase 3)
- ENSA (endosulfine alpha)
- HILPDA (hypoxia inducible lipid droplet associated)
- MDM4 (MDM4 regulator of p53)
- MTCH2 (mitochondrial carrier 2)
- MYB (MYB proto-oncogene, transcription factor)
- TADA1 (transcriptional adaptor 1)
- WTAP (WT1 associated protein)

Score from -0.4 to -0.2 (55):
- ACTRT3 (actin related protein T3)
- ACVR1B (activin A receptor type 1B)
- AIFM2 (AIF family member 2, ferroptosis suppressor)
- BASP1 (brain abundant membrane attached signal protein 1)
- CALCR (calcitonin receptor)
- CAST (calpastatin)
- CCNT1 (cyclin T1)
- CNPPD1 (cyclin Pas1/PHO80 domain containing 1)
- EGR2 (early growth response 2)
- EIF4B (eukaryotic translation initiation factor 4B)
- ELOVL1 (ELOVL fatty acid elongase 1)
- ETF1 (eukaryotic translation termination factor 1)
- FOXD3 (forkhead box D3)
- FOXL2NB (FOXL2 neighbor)
- FTO (FTO alpha-ketoglutarate dependent dioxygenase)
- GCM2 (GCM transcription factor 2)
- GRIPAP1 (GRIP1 associated protein 1)
- HSP90B1 (heat shock protein 90 beta family member 1)
- ITIH6 (inter-alpha-trypsin inhibitor heavy chain family member 6)
- KCNIP1 (potassium voltage-gated channel interacting protein 1)
- LRRC58 (leucine rich repeat containing 58)
- MBD6 (methyl-CpG binding domain protein 6)
- METAP1 (methionyl aminopeptidase 1)
- NDC1 (NDC1 transmembrane nucleoporin)
- NKX2-4 (NK2 homeobox 4)
- NR2F2 (nuclear receptor subfamily 2 group F member 2)
- ONECUT2 (one cut homeobox 2)
- OSBPL9 (oxysterol binding protein like 9)
- PCP4L1 (Purkinje cell protein 4 like 1)
- PDCD4 (programmed cell death 4)
- PDE7A (phosphodiesterase 7A)
- PIGG (phosphatidylinositol glycan anchor biosynthesis class G (EMM blood group))
- PKP4 (plakophilin 4)
- PLP2 (proteolipid protein 2)
- PRICKLE2 (prickle planar cell polarity protein 2)
- PSEN1 (presenilin 1)
- PTP4A1 (protein tyrosine phosphatase 4A1)
- RNF207 (ring finger protein 207)
- RP6-24A23.6
- RPP14 (ribonuclease P/MRP subunit p14)
- SGMS1 (sphingomyelin synthase 1)
- SHISA4 (shisa family member 4)
- SKP1 (S-phase kinase associated protein 1)
- SPARC (secreted protein acidic and cysteine rich)
- STAT1 (signal transducer and activator of transcription 1)
- STX5 (syntaxin 5)
- TAF5L (TATA-box binding protein associated factor 5 like)
- TEK (TEK receptor tyrosine kinase)
- TP53 (tumor protein p53)
- UBR1 (ubiquitin protein ligase E3 component n-recognin 1)
- ZBTB4 (zinc finger and BTB domain containing 4)
- ZCCHC17 (zinc finger CCHC-type containing 17)
- ZEB1 (zinc finger E-box binding homeobox 1)
- ZFP91 (ZFP91 zinc finger protein, atypical E3 ubiquitin ligase)
- ZMAT2 (zinc finger matrin-type 2)

Score weaker than -0.2, or not scored (290):
ABI2 AC027763.2 ACBD3 ACO1 ACTR1A ACTR1B ADAM19 ADARB1 AEBP2 AGO1 AGO3 AHSA2P AKIRIN1 AKT3 ANGEL1 ANKRD52 APC ARIH2 ATP8A2 AZIN1 B3GNT1 BCL9L BCLAF3 BMAL2 BRD1
BSN BTBD9 C6orf120 CACNA1G CALU CAMK2G CAPN6 CAPZB CBL CBX8 CC2D1B CCDC174 CCND2 CDAN1 CDC73 CDK13 CDK5R1 CELF3 CEP128 CEP85 CERS3 CFL2 CHD2 CISD3 CLCN6
CNIH1 CNNM2 CNTROB COL4A4 CPD CPEB4 CSF3 CSNK1A1 CTDSP2 CTNNB1 CYB561D1 CYRIA CYTIP DENND4A DGKI DKK3 DRC5 DRG1 DSEL DST DUSP13B DYNLL2 DYNLT1 DYRK1A E2F3
EBF3 EDA EIF4E ENTPD1 EP300 EPHB2 ERP44 EXO5 FAHD2A FAM117B FAM47E FBLN7 FBXW11 FDXR FIGN FNDC5 FOSL2 FOXO4 FOXP1 FZD4 GAB1 GABRA4 GABRG2 GAN GATA6
GDI1 GGNBP2 GHSR GID4 GLG1 GLIS3 GOSR1 GPAM GPR75 GRHL2 GSK3B GTF3C2 H1-0 HIF1A HMGA2 HNRNPH3 HNRNPU IGF2BP1 IGFBPL1 IL1RAPL1 IPO9 IRAG1 IRF2BP2 ITGB3 ITSN1
JPH2 KCNB1 KCNN3 KCTD9 KIAA0087 KLHL3 LETMD1 LINC02875 LIX1L LMO4 MAP1B MAP2K6 MAP3K12 MAP3K3 MARCHF6 MBTD1 MDGA1 METAP1D MGA MIDEAS MLXIP MMP14 MMP16 MTCL3 MTMR9
MUC21 MYO1C MYOCD N4BP2L1 NBEA NCS1 NDOR1 NEFM NEGR1 NFASC NFATC3 NFIC NLGN3 NOTCH3 NOVA2 NR1D2 NUP98 NXPH3 ONECUT3 PA2G4 PAFAH1B1 PALD1 PALS2 PAN2 PAPPA
PARL PARVA PAX5 PCDH1 PCNP PDHA1 PDIA6 PEG10 PFN2 PHB2 PIK3AP1 PIK3CB PIP4P2 PKHD1 PLXNB1 PLXNC1 POM121C PPP2CB PRKAR1A PRKCA PRPS1 PRR3 PRRT2 PSMD11 PTBP2
PTGFR PTPA PTPRB PURA RAB11A RAB9A RAD23B RAD51 RASGEF1A RC3H1 RCSD1 REPS2 RETREG3 RIMKLA RIMS2 RNASEH2C RNF121 RNF32 ROCK1 RORB RSBN1L RSF1 RSPH10B RSPH10B2 SBF1
SCN3B SCP2 SEC31B SEMA6D SEPHS1 SH3BP5L SLC16A2 SLC30A5 SMARCD1 SMU1 SP1 SPACA9 SPRED3 SRCIN1 SRGAP3 ST3GAL6 STEAP3 STX3 STYXL1 SUV39H2 SZRD1 TANGO2 TBC1D20 TCF23 TENM4
TENT4B TESK2 TET3 TLR5 TMCC1 TMEM107 TMEM134 TMEM164 TMEM41A TOGARAM1 TPM3 TRIM66 TRMT1L TRPS1 TSPYL5 UAP1 UBE2E3 UBE2R2 UBFD1 UPF1 USP13 USP49 UST VMP1 VPS53
VSIG10 WDR5B WNT2B ZBTB20 ZBTB7A ZBTB7C ZC3H10 ZNF189 ZNF226 ZNF317 ZNF322 ZNF574 ZNF865 ZSCAN29 ZSWIM6
